Organism: Macaca mulatta
Source: Gene Ontology annotations
Aspect: biological process
Evidence codes: IEA electronic annotation

Genes annotated directly (2):
- SLC15A4 (solute carrier family 15 member 4): involved in, IEA
- SLC46A2 (solute carrier family 46 member 2): involved in, IEA

GO term: positive regulation of nucleotide-binding oligomerization domain containing 1 signaling pathway
Any process that activates or increases the frequency, rate, or extent of the nucleotide-binding oligomerization domain containing 1 (NOD1) pathway.
Identifier: GO:0070430
Synonyms: positive regulation of NOD1 signaling pathway; positive regulation of nucleotide-binding oligomerization domain containing 1 signalling pathway
Parent terms: is a positive regulation of nucleotide-binding domain, leucine rich repeat containing receptor signaling pathway; is a regulation of nucleotide-binding oligomerization domain containing 1 signaling pathway
Regulates: positively regulates nucleotide-binding oligomerization domain containing 1 signaling pathway
